microRNA set: tRNA (adenine-N1-)-methyltransferase activity (GO:0016429)
Species: Homo sapiens
Database: miEAA, GO Annotations indirect mature

microRNAs (35):
hsa-miR-1224-5p, hsa-miR-129-5p, hsa-miR-1304-5p, hsa-miR-137-3p, hsa-miR-16-5p, hsa-miR-19a-5p, hsa-miR-19b-1-5p, hsa-miR-19b-2-5p, hsa-miR-3150b-3p, hsa-miR-3187-3p, hsa-miR-331-3p, hsa-miR-3663-5p, hsa-miR-371b-5p, hsa-miR-372-5p, hsa-miR-373-5p, hsa-miR-378a-5p, hsa-miR-3915, hsa-miR-4435, hsa-miR-4689, hsa-miR-4755-3p, hsa-miR-4781-3p, hsa-miR-4784, hsa-miR-548s, hsa-miR-5691, hsa-miR-588,
hsa-miR-6131, hsa-miR-616-5p, hsa-miR-6759-3p, hsa-miR-6782-3p, hsa-miR-6805-3p, hsa-miR-6843-3p, hsa-miR-6848-3p, hsa-miR-6858-5p, hsa-miR-6885-3p, hsa-miR-8055
